Organism: Mus musculus
Source: Enrichr library MGI Mammalian Phenotype Level 4 2024
Set type: genes associated with a phenotype
Resource: http://www.informatics.jax.org/

Genes (102):
Clec12a, Arhgap17, Gstcd, Ncoa3, Slc37a2, Tnf, Stx11, B3gnt2, Nlrc3, Trafd1, C1qtnf4, Hif1a, Nucb2, Tnip1, Clec4n, Tank, Ido1, Pomc, Clec4d, Adora2b, Ifngr1, Nfil3, Dusp10, Klrc1, Mgat5,
Socs2, Il17b, Lpar2, Dusp4, Muc2, Hsf1, Mir425, Ebf1, Ptpn2, Gnai2, Adrb2, Cblb, Trpv1, Gpr34, Arrb2, Uaca, Mmp28, Ccr4, MIR146A, Timp3, Mertk, Lgals3, Rnf20, Cd300a, Apoe,
Trim27, Aire, B2m, Rabgef1, Pycard, Ddx46, Cd200r1, Fyn, Inpp5d, Pik3cg, Sod1, Ifnb1, TNFRSF10A, Unc93b1, Dmd, Tnfaip8l2, Nfkb2, Nckap1l, Sh3bp2, SERPINB1, Map4k1, Tbk1, Stk17b, Timd4, Prdx5,
Ash1l, Fos, Slc5a2, Stk38, Sstr4, Bpifa1, Ccr1, Ptgs2, B3gnt6, Pbk, Trim8, Ccr2, Sod3, Grn, Zc3h12a, Havcr1, Syk, Gfi1, Cd44, Prf1, Lgals3bp, Rnf122, Cd274, Tax1bp1, Dusp1,
Treml1, Rc3h2

Gene list: Increased Tumor Necrosis Factor Secretion MP:0008560
